# negative regulation of long-term synaptic potentiation

Organism: Bos taurus
Source: Gene Ontology annotations
Aspect: biological process
Evidence codes: IBA biological aspect of ancestor; IEA electronic annotation; ISS sequence or structural similarity

Any process that stops, prevents or reduces the frequency, rate or extent of long-term synaptic potentiation.

Genes annotated directly (7):
- ABL1 (ABL proto-oncogene 1, non-receptor tyrosine kinase): involved in, IEA
- AGER (advanced glycosylation end-product specific receptor): involved in, IEA; IBA
- APOE (apolipoprotein E): involved in, IEA
- C17H22orf39 (chromosome 17 C22orf39 homolog): involved in, ISS
- EPHA4 (EPH receptor A4): involved in, IEA
- FXR1 (FMR1 autosomal homolog 1): involved in, IEA; ISS
- PTN (pleiotrophin): involved in, ISS

Identifier: GO:1900272
Synonyms: down regulation of long-term synaptic potentiation; down-regulation of long-term synaptic potentiation; downregulation of long-term synaptic potentiation
Parent terms: is a negative regulation of biological process; is a regulation of long-term synaptic potentiation
Regulates: negatively regulates long-term synaptic potentiation
